Organism: Macaca mulatta
Source: Gene Ontology annotations
Aspect: biological process
Evidence codes: IEA electronic annotation

Genes annotated directly (1):
- KLF15 (KLF transcription factor 15): involved in, IEA

GO term: cardiac muscle hypertrophy in response to stress
The physiological enlargement or overgrowth of all or part of the heart muscle due to an increase in size (not length) of individual cardiac muscle fibers, without cell division, as a result of a disturbance in organismal or cellular homeostasis.
Identifier: GO:0014898
Parent terms: is a muscle hypertrophy in response to stress; is a cardiac muscle hypertrophy; is a cardiac muscle adaptation
